Disease: respiratory infections, recurrent, and failure to thrive with or without diarrhea
Species: Homo sapiens
Database: GenCC gene-disease validity submissions
Identifier: MONDO:0859370

Genes (1):
- AGR2 (anterior gradient 2, protein disulphide isomerase family member): limited (autosomal recessive, Ambry Genetics); moderate (autosomal recessive, Ambry Genetics); strong (autosomal recessive, Labcorp Genetics (formerly Invitae)) PMID:16222343 PMID:34237462; strong (autosomal recessive, PanelApp Australia) PMID:34952832; 1 more
